positive regulation of ERK5 cascade
Gallus gallus, Gene Ontology annotations

Any process that activates or increases the frequency, rate or extent of signal transduction mediated by the ERK5 cascade.

Identifier: GO:0070378
Synonyms: positive regulation of BMK cascade; positive regulation of BMK signaling pathway; positive regulation of BMK signalling pathway; positive regulation of BMK1 cascade; positive regulation of ERK5 signaling pathway; positive regulation of MAPK7 cascade
Parent terms: is a positive regulation of MAPK cascade; is a regulation of ERK5 cascade
Regulates: positively regulates ERK5 cascade
Aspect: biological process
Evidence codes: IBA biological aspect of ancestor; IEA electronic annotation

Genes annotated directly (2):
- A0A8V0XIK0: involved in, IBA; IEA
- ALKAL2 (ALK and LTK ligand 2): involved in, IBA; IEA
